Organism: Mus musculus
Source: miEAA, miRBase Seed family mature

microRNAs (1):
mmu-miR-6994-5p

microRNA set: CAAAGGU
